Relations of Homo sapiens SYNE2 in curated interaction databases, through Pathway Commons

SYNE2 interacts with ABI1 (IntAct/BioGRID) [PMID 23414517]; ACBD5 (BioGRID) [PMID 34079125]; ACTC1 (BioGRID/HPRD) [PMID 12118075]; AGR2 (BioGRID) [PMID 30575818]; AGRN (BioGRID) [PMID 29872149]; ANLN (BioGRID) [PMID 31586073]; ANPEP (BioGRID) [PMID 34709727]; APC (BioGRID) [PMID 20936779]; APPL1 (IntAct/BioGRID) [PMID 23414517]; ARRB2 (IntAct/BioGRID) [PMID 26496610]; ATP2A1 (BioGRID) [PMID 34079125]; ATXN1 (IntAct/BioGRID) [PMID 25959826]; AXDND1 (BioGRID) [PMID 30021884]; B3GAT1 (BioGRID) [PMID 34079125]; BCAP31 (BioGRID) [PMID 33961781, 34079125]; BCAR1 (IntAct) [PMID 28007913]; BDKRB2 (BioGRID) [PMID 28298427]; BIN1 (BioGRID) [PMID 26506308]; BIRC3 (BioGRID) [PMID 30948266]; BMI1 (BioGRID) [PMID 24457600]; BRAP (IntAct/BioGRID) [PMID 23707952, 25820252]; CALM1 (BioGRID) [PMID 15840729]; CALM2 (BioGRID) [PMID 15840729]; CALM3 (BioGRID) [PMID 15840729]; CAPN6 (IntAct/BioGRID) [PMID 28514442, 33961781].
SYNE2 interacts with CDC37 (IntAct/BioGRID) [PMID 25036637]; CDC42 (BioGRID) [PMID 20936779, 31871319]; CDC5L (IntAct/BioGRID) [PMID 17043677, 31413325]; CEP170 (IntAct/BioGRID) [PMID 26186194, 28514442]; CEP170P1 (BioGRID) [PMID 33961781]; CEP63 (IntAct/BioGRID) [PMID 17043677, 31413325]; CFH (BioGRID) [PMID 34943047]; CFTR (IntAct) [PMID 36012204]; CIT (BioGRID) [PMID 31586073]; CKAP4 (BioGRID) [PMID 34079125]; CLEC4D (BioGRID) [PMID 34709727]; CLEC4E (BioGRID) [PMID 34709727]; COL23A1 (IntAct/BioGRID) [PMID 30021884]; CROCC (BioGRID) [PMID 28625779]; CTDNEP1 (IntAct/BioGRID) [PMID 27880917]; CUL3 (BioGRID) [PMID 35563538]; CUL7 (BioGRID) [PMID 24711643]; CXADR (BioGRID) [PMID 34079125]; CYP2C9 (BioGRID) [PMID 34079125]; DDX23 (BioGRID) [PMID 30021884]; DERL1 (BioGRID) [PMID 34079125]; DISC1 (IntAct/BioGRID) [PMID 12812986, 17043677, 31413325]; DNAJC1 (BioGRID) [PMID 33957083]; DNAJC16 (BioGRID) [PMID 33957083]; DNAJC25 (BioGRID) [PMID 33957083].
SYNE2 interacts with DTNBP1 (BioGRID) [PMID 17043677]; DVL2 (BioGRID) [PMID 34299191]; ECPAS (BioGRID) [PMID 20682791]; EFTUD2 (BioGRID) [PMID 28515276, 33961781]; ELOVL5 (BioGRID) [PMID 34079125]; EMD (IntAct/BioGRID) [PMID 12163176, 17462627, 34079125]; ENTREP1 (IntAct) [PMID 34927784]; EPHA1 (BioGRID) [PMID 35384245]; ERGIC1 (BioGRID) [PMID 34079125]; ERGIC2 (BioGRID) [PMID 34079125]; ESR1 (BioGRID) [PMID 31527615]; ESR2 (BioGRID) [PMID 29509190]; EXOC1 (IntAct) [PMID 31413325]; EZH2 (BioGRID) [PMID 24457600, 36517590]; FBXO2 (BioGRID) [PMID 33961781]; FHOD1 (IntAct/DIP) [PMID 24880667]; FKBP8 (BioGRID) [PMID 32877691]; FRAT2 (BioGRID) [PMID 33961781]; GAN (BioGRID) [PMID 26460568]; GBP7 (BioGRID) [PMID 33961781]; GJA1 (BioGRID) [PMID 34079125]; GJD3 (BioGRID) [PMID 34079125]; H1-5 (BioGRID) [PMID 30021884]; HDAC1 (IntAct/BioGRID) [PMID 26949739]; HDAC11 (IntAct/BioGRID) [PMID 23752268].
SYNE2 interacts with HEY1 (BioGRID) [PMID 27129302]; HIF1AN (IntAct/BioGRID) [PMID 26972000]; HMGN2 (BioGRID) [PMID 30021884]; HOXB2 (IntAct) [PMID 35016035]; HSD17B11 (BioGRID) [PMID 34079125]; HSD3B7 (BioGRID) [PMID 34079125]; HSPA5 (IntAct/BioGRID) [PMID 30021884]; HSPA8 (BioGRID) [PMID 32687490]; HTR1B (BioGRID) [PMID 33961781]; IFI16 (BioGRID) [PMID 25693804]; IFT57 (BioGRID) [PMID 26186194, 28514442, 33961781]; JUN (IntAct) [PMID 25609649]; KIF20A (BioGRID) [PMID 31586073]; LAMP2 (BioGRID) [PMID 34079125]; LAMP3 (BioGRID) [PMID 34079125]; LINC00839 (BioGRID) [PMID 30631154]; LMAN1 (BioGRID) [PMID 34079125]; LMNA (IntAct/BioGRID) [PMID 11801724, 12163176, 23977161]; LNPK (BioGRID) [PMID 34079125]; LRP3 (BioGRID) [PMID 33961781]; LRRC59 (BioGRID) [PMID 32788342, 34079125]; MAPK1 (BioGRID) [PMID 19861416]; MAPK3 (BioGRID) [PMID 19861416]; MAPK8IP2 (IntAct/BioGRID) [PMID 21900206]; MAPT (IntAct) [PMID 31413325].
SYNE2 interacts with MARCHF5 (BioGRID) [PMID 32877691]; MCM2 (BioGRID) [PMID 25963833]; MEOX2 (BioGRID) [PMID 32296183]; MESD (IntAct/BioGRID) [PMID 30021884]; MKRN2 (BioGRID) [PMID 32460013]; MKS1 (BioGRID) [PMID 19596800]; MMP19 (BioGRID) [PMID 33961781]; MORC3 (IntAct/BioGRID) [PMID 26496610]; MRPL58 (BioGRID) [PMID 22939629]; MST1R (BioGRID) [PMID 35384245]; MTCH2 (BioGRID) [PMID 32877691]; MTDH (BioGRID) [PMID 22199357]; MTNR1B (IntAct/BioGRID) [PMID 26514267]; MUSK (BioGRID) [PMID 10878022]; MYCN (BioGRID) [PMID 35013218]; MYOM1 (BioGRID) [PMID 23414517]; NDC80 (BioGRID) [PMID 34079125]; NDEL1 (IntAct/BioGRID) [PMID 17043677, 31413325]; NDUFB9 (BioGRID) [PMID 22939629]; NLN (BioGRID) [PMID 26344197]; NPM1 (IntAct/BioGRID) [PMID 30021884]; NR3C1 (BioGRID) [PMID 31182584]; NRM (BioGRID) [PMID 33961781]; NTRK1 (BioGRID) [PMID 25921289]; NUDCD2 (BioGRID) [PMID 32665550].
SYNE2 interacts with NUP107 (BioGRID) [PMID 24927568]; NUP155 (BioGRID) [PMID 34079125]; NUP35 (BioGRID) [PMID 24927568]; NUP43 (BioGRID) [PMID 26912792]; NUP62 (BioGRID) [PMID 33961781]; OBSL1 (BioGRID) [PMID 24711643]; OPTN (BioGRID) [PMID 33545068]; OTULINL (BioGRID) [PMID 31056421]; PANX1 (BioGRID) [PMID 34079125]; PDE6D (BioGRID) [PMID 33961781]; PEX14 (BioGRID) [PMID 34079125]; PFN1 (BioGRID) [PMID 34079125]; PML (BioGRID) [PMID 19861416]; PPEF1 (BioGRID) [PMID 28330616]; PPME1 (BioGRID) [PMID 26499835]; PRC1 (BioGRID) [PMID 31586073]; PRKDC (IntAct/BioGRID) [PMID 30021884]; PRKN (BioGRID) [PMID 35509820]; PRMT8 (BioGRID) [PMID 18320585]; PRPF4 (IntAct/BioGRID) [PMID 26496610]; PSMD14 (BioGRID) [PMID 30745168]; PTPN1 (BioGRID) [PMID 32877691]; PXMP2 (BioGRID) [PMID 34079125]; RAB11A (BioGRID) [PMID 34079125]; RAB25 (BioGRID) [PMID 37232246].
SYNE2 interacts with RAB35 (BioGRID) [PMID 34079125]; RAB3B (BioGRID) [PMID 34079125]; RAB4A (BioGRID) [PMID 34079125]; RAB5A (BioGRID) [PMID 34079125]; RAB7A (BioGRID) [PMID 34432599]; RAB9A (BioGRID) [PMID 34079125]; RAC2 (BioGRID) [PMID 31871319]; RARA (BioGRID) [PMID 30021884]; RBM39 (BioGRID) [PMID 28302793]; REEP5 (BioGRID) [PMID 34079125]; RHBDD1 (BioGRID) [PMID 31177093]; RHOA (BioGRID) [PMID 31871319]; RHOC (BioGRID) [PMID 31871319]; RHOD (BioGRID) [PMID 31871319]; RHOG (BioGRID) [PMID 31871319]; RHOT2 (BioGRID) [PMID 32877691]; RIGI (BioGRID) [PMID 32513696]; RNASEH2B (IntAct/BioGRID) [PMID 26496610]; RND2 (BioGRID) [PMID 31871319]; RNF2 (BioGRID) [PMID 24457600]; RPL7A (IntAct/BioGRID) [PMID 30021884]; RPN1 (BioGRID) [PMID 34079125]; RPN2 (BioGRID) [PMID 34079125]; S100A2 (BioGRID) [PMID 33961781]; S100A4 (IntAct/BioGRID) [PMID 26496610].
SYNE2 interacts with SASH1 (BioGRID) [PMID 30480076]; SDHA (BioGRID) [PMID 22939629]; SEC61B (BioGRID) [PMID 34079125]; SEC62 (BioGRID) [PMID 32788342, 34079125]; SH3BP5 (IntAct/BioGRID) [PMID 17043677, 31413325]; SIRT7 (BioGRID) [PMID 22586326]; SLC25A46 (BioGRID) [PMID 32877691]; SLX4IP (IntAct/BioGRID) [PMID 19596235]; SNCA (BioGRID) [PMID 36634849]; SOD1 (IntAct/BioGRID) [PMID 26496610]; SSR1 (BioGRID) [PMID 34079125]; ST7 (BioGRID) [PMID 29395067]; STAT3 (IntAct/BioGRID) [PMID 35140242]; STAU1 (BioGRID) [PMID 30948266]; STIM1 (BioGRID) [PMID 34079125]; STX4 (BioGRID) [PMID 34079125]; STX7 (BioGRID) [PMID 34079125]; STXBP3 (IntAct/BioGRID) [PMID 30021884]; SUN1 (IntAct/BioGRID) [PMID 22632968]; SUN2 (IntAct/BioGRID) [PMID 19933576, 22555292, 22632968, 30833792, 33058875]; SUPT5H (IntAct/BioGRID) [PMID 26496610]; SUZ12 (BioGRID) [PMID 24457600]; SYNE1 (IntAct) [PMID 33058875]; SYNE3 (IntAct/BioGRID) [PMID 33058875, 34079125]; TBC1D16 (IntAct/BioGRID) [PMID 26496610].
SYNE2 interacts with TERF1 (BioGRID) [PMID 20811636]; TERF2 (BioGRID) [PMID 20811636]; TFRC (BioGRID) [PMID 34709727]; THOP1 (BioGRID) [PMID 26344197]; TLE4 (BioGRID) [PMID 33361760]; TMEM258 (IntAct) [PMID 28716842]; TMEM67 (BioGRID) [PMID 19596800]; TMPO (BioGRID) [PMID 34079125]; TMPRSS11B (BioGRID) [PMID 34709727]; TMPRSS2 (BioGRID) [PMID 34709727]; TMPRSS4 (BioGRID) [PMID 34709727]; TMT1A (BioGRID) [PMID 34079125]; TNFSF18 (BioGRID) [PMID 33961781]; TNIK (IntAct/BioGRID) [PMID 17043677, 31413325]; TP53 (BioGRID) [PMID 32807901]; TP53RK (BioGRID) [PMID 23414517]; TRAF3IP1 (IntAct) [PMID 31413325]; TRIM25 (BioGRID) [PMID 29117863]; TRIM29 (BioGRID) [PMID 26496610]; TRIM67 (BioGRID) [PMID 36215168]; UBC (BioGRID) [PMID 23314748, 27182664]; USP21 (BioGRID) [PMID 27621083]; USP7 (BioGRID) [PMID 36243803]; VAPA (IntAct/BioGRID) [PMID 28514442, 33961781]; VAPB (IntAct/BioGRID) [PMID 28514442, 33961781].
SYNE2 interacts with VIRMA (BioGRID) [PMID 29507755]; VPS33B (BioGRID) [PMID 29778605]; WHAMMP3 (BioGRID) [PMID 33961781]; XIAP (BioGRID) [PMID 36243803]; YWHAG (IntAct/BioGRID) [PMID 36931259]; YWHAH (IntAct/BioGRID) [PMID 36931259]; YWHAZ (IntAct/BioGRID) [PMID 36931259].
SYNE2 is in a complex with SUN1 (IntAct) [PMID 14681455, 22632968, 33393904]; SUN2 (IntAct) [PMID 14681455, 22632968, 33393904]; TMEM67 (CORUM) [PMID 19596800].